ARHGEF25 (Homo sapiens): relations recorded in curated interaction databases

ARHGEF25 interacts with ARPC1B (IntAct/BioGRID) [PMID 32203420]; CBX1 (IntAct/BioGRID) [PMID 32203420]; CCDC86 (BioGRID) [PMID 32203420]; CDC42 (BioGRID/HPRD) [PMID 12547822]; CORO2B (IntAct/BioGRID) [PMID 28514442, 33961781]; DNAJC9 (BioGRID) [PMID 32203420]; FLOT1 (BioGRID) [PMID 32203420]; FUBP3 (BioGRID) [PMID 32203420]; GABRB2 (IntAct/BioGRID) [PMID 28514442, 33961781]; HBB (BioGRID) [PMID 32203420]; LMO1 (BioGRID) [PMID 33961781]; LMO3 (BioGRID) [PMID 33961781]; NEFL (BioGRID) [PMID 32203420]; PLEC (IntAct/BioGRID) [PMID 32203420]; POTEE (BioGRID) [PMID 32203420]; PPP1R12A (BioGRID) [PMID 32203420]; PPP1R9B (BioGRID) [PMID 32203420]; PRKCG (BioGRID) [PMID 20395553]; PRKN (BioGRID) [PMID 35256949]; RAC1 (BioGRID) [PMID 12547822]; RHOA (BioGRID/HPRD) [PMID 15069594, 32203420]; RHOU (BioGRID) [PMID 26598620]; RTN4R (IntAct/BioGRID) [PMID 28514442, 33961781]; RTRAF (BioGRID) [PMID 32203420]; SLX9 (IntAct/BioGRID) [PMID 32203420].
ARHGEF25 interacts with SMAD1 (BIND) [PMID 15761153]; SMARCE1 (BioGRID) [PMID 32203420].
ARHGEF25 is in a complex with GNAQ (CORUM) [PMID 18096806]; RHOA (CORUM) [PMID 18096806].